# premenstrual tension

Organism: Homo sapiens
Source: Rat Genome Database disease ontology annotations
Evidence codes: ISO sequence orthology

A combination of distressing physical, psychologic, or behavioral changes that occur during the luteal phase of the menstrual cycle. Symptoms of PMS are diverse (such as pain, water-retention, anxiety, cravings, and depression) and they diminish markedly 2 or 3 days after the initiation of menses.

Genes annotated directly (1):
- TPH2 (tryptophan hydroxylase 2): treatment, ISO PMID:32219134

Identifier: DOID:727
Synonyms: Premenstrual Syndrome; Premenstrual Tensions
Parent terms: is a female reproductive system disease; is a Menstruation Disturbances
